Organism: Homo sapiens
Source: miEAA, miRPathDB GO Biological process mature

microRNAs (1):
- hsa-miR-1-3p

microRNA set: asymmetric Golgi ribbon formation
